ACTL6B
Homo sapiens, Enrichr library BioPlex 2017

Set type: proteins that physically interact with the named protein or belong to its complex
Resource: http://bioplex.hms.harvard.edu/

Genes (14):
RUVBL2, YEATS4, SMARCC2, SLC38A7, SLC35A5, BCL7A, SS18, RUVBL1, BCL7C, DPF3, H2BC1, CHRNG, DPF2, SMARCD1
